Organism: Mus musculus
Source: Alliance of Genome Resources disease annotations
Evidence codes: IEA electronic annotation; TAS traceable author statement

Associated genes (1):
- Kif1b (kinesin family member 1B): implicated, TAS (Kif1b<tm1Noh>) PMID:11389829 | implicated via orthology, IEA based on KIF1B (Hsa)

Disease: Charcot-Marie-Tooth disease type 2A1
A Charcot-Marie-Tooth disease type 2 that has material basis in heterozygous mutation in the KIF1B gene on chromosome 1p36.
Identifier: DOID:0110154
Synonyms: Charcot-Marie-Tooth disease, axonal, autosomal dominant, type 2A1; Charcot-Marie-Tooth disease, axonal, type 2A1; Charcot-Marie-Tooth disease, neuronal, type 2A1; Charcot-Marie-Tooth neuropathy type 2A1; CMT2A1; hereditary motor and sensory neuropathy IIA1
Parent terms: is a autosomal dominant disease; is a Charcot-Marie-Tooth Disease, Type 2A
